Organism: Homo sapiens
Source: Enrichr library Rare Diseases AutoRIF ARCHS4 Predictions
Set type: genes associated with a disease
Resource: https://amp.pharm.mssm.edu/geneshot/

Genes (200):
MBL2, APOC2, EHD1, XXBAC-BPG116M5.17, SLC15A3, SLC38A3, MGAT1, SLCO2B1, PRODH2, CYP4A11, ARHGEF11, HGFAC, DPYS, ABR, RASSF4, TDO2, NINJ1, ABCG8, FCGRT, SELENOP, AMBP, WBP2, SERPINA4, RNF19B, UGT1A4,
TPPP, CYP2D6, SLAMF7, APOC4-APOC2, APOC3, GAA, MMP19, PLD3, SERPIND1, HSD17B6, APOH, CFHR5, GPR84, HPN, TMEM176A, CFHR1, ABCB11, APOF, RP5-966M1.6, SLC22A7, C2orf72, CFHR3, ABCA2, C8A, GRINA,
PLG, APOC1, C3, SLC2A2, FGB, PON1, ARHGEF10L, IL1RN, HP, MTURN, AKR1C4, TRAF1, AFM, ICAM1, SLC25A18, TNFRSF1B, CYP2C9, LILRB4, SEC16B, SAA4, CFB, CYP8B1, C4B, SLCO1B1, CD68,
C1QC, C2, TF, HAO2, PSAP, CYP2C8, TNFAIP2, SQOR, MBP, F9, MST1, ITIH4, SLC66A2, LMTK1, SERPINC1, TNIP1, APOA5, ITIH3, ASGR2, GRAMD1A, C8B, EPHX1, LGI3, SERPING1, FGG,
OGFR, ALB, CYP2E1, F2, PROC, ARG1, FGL1, GRN, AGXT, APOE, FGA, C3P1, ORM2, ACSM5, RP4-608O15.3, SIRPA, CFHR2, CCR5, SLC25A47, SDS, FMO3, HPX, MAOB, ADH4, HGD,
TOLLIP, SERPINA1, IL27, CTSZ, HPR, ARL8A, C4A, SIGLEC1, F12, ADH6, ACSL1, F11, ZC3H12A, AGT, CPB2, IGSF8, SEPTIN4, GLYCTK, ORM1, RALGDS, GYS2, EPB41L3, SERPINF2, INHBC, PFKFB3,
ITIH1, TOM1, HAO1, PLGLB2, POR, PLEKHM2, PAH, CYP27A1, UGT2B4, SRC, ALDH4A1, GJB1, GAS7, ABCB4, NUCB1, AOX1, HPD, FTCD, AMPD3, BCL3, C9, OTC, UROC1, F13B, APCS,
MAT1A, DNAJB2, PC, ADH1A, KNG1, F7, LILRB2, SLC22A1, SERPINA7, PILRA, TP53INP2, CFHR4, ANGPTL3, UGT2B7, LAMP1, MTND4P20, PLEKHB1, C4BPA, TMT1A, LRG1, UGT2B10, VTN, DHX58, C1QA, RGN

Gene list: Multifocal motor neuropathy with conduction block
